# achromatopsia

Organism: Homo sapiens
Source: GenCC gene-disease validity submissions

Genes (7):
- ATF6 (activating transcription factor 6): supportive (autosomal recessive, Orphanet) PMID:26029869 PMID:26063662
- CNGA3 (cyclic nucleotide gated channel subunit alpha 3): supportive (autosomal recessive, Orphanet)
- CNGB3 (cyclic nucleotide gated channel subunit beta 3): supportive (autosomal recessive, Orphanet)
- GNAT2 (G protein subunit alpha transducin 2): supportive (autosomal recessive, Orphanet) PMID:12077706
- NDRG4 (NDRG family member 4): limited (autosomal recessive, G2P) PMID:29320387
- PDE6C (phosphodiesterase 6C): supportive (autosomal recessive, Orphanet) PMID:19615668
- PDE6H (phosphodiesterase 6H): supportive (autosomal recessive, Orphanet); strong (autosomal recessive, G2P) PMID:22901948 PMID:27472364

Identifier: MONDO:0018852
